Organism: Xenopus tropicalis
Source: Alliance of Genome Resources disease annotations
Evidence codes: IEA electronic annotation

Associated genes (1):
- zdhhc9 (zinc finger DHHC-type containing 9): implicated via orthology, IEA based on ZDHHC9 (Hsa), Zdhhc9 (Mmu)

Disease: syndromic X-linked intellectual disability Raymond type
A syndromic X-linked intellectual disability characterized by intellectual disability and marfanoid habitus that has material basis in mutation in the ZDHHC9 gene on chromosome Xq26.1.
Identifier: DOID:0060824
Synonyms: MRXSR; syndromic X-linked mental retardation, Raymond type; syndromic X-linked mental retardation, Zdhhc9-related; X-linked syndromic intellectual developmental disorder Raymond type
Parent terms: is a syndromic X-linked intellectual disability
